Organism: Mus musculus
Source: Enrichr library MGI Mammalian Phenotype Level 4 2024
Set type: genes associated with a phenotype
Resource: http://www.informatics.jax.org/

Genes (9):
- Mrln (myoregulin)
- Selenon (selenoprotein N)
- Adrb2 (adrenergic receptor, beta 2)
- Smtnl1 (smoothelin-like 1)
- Mir92b (microRNA 92b)
- Mlxip (MLX interacting protein)
- Myoz1 (myozenin 1)
- Lmna (lamin A)
- Robo4 (roundabout guidance receptor 4)

Gene set: Enhanced Exercise Endurance MP:0012107
